ZKSCAN2 (zinc finger with KRAB and SCAN domains 2)
Homo sapiens, ChEA3 tissue library, lymphatic

Content: genes co-expressed with the factor in samples of this tissue

Co-expressed genes (300):
CTD-2116N17.1, PARG, MRPS31P4, CREB1, SLC71A3P, DUSP19, AC092835.2, CASP8AP2, NKAPP1, RP1-283E3.4, CSNK1G1, RNASE11, ZRANB1, KDM4A, DCP1A, UNC119B, ZNF518A, CTD-2547E10.6, CDIPTOSP, RP11-123K3.4, PGBD4P3, RP11-303G3.6, CERS6, RP4-614O4.11, RP1-172N19.1,
CTD-2313N18.7, AC005779.2, RP11-346J10.2, RP11-885B4.2, ENPP7P1, HCG22, DEFB109B, RP11-15H20.8, ZFP90, TRIM26BP, AC130709.1, MIPEPP3, CCDC179, TSSK1B, RP11-402G3.5, RP11-113D6.10, ZBTB45P1, RIOX1, WASHC2FP, PRIM2, WEE2, BRD3OS, FAM238A, FUT4, ZNF629,
HSFY2, PARGP1, SUGT1P1, RP11-128B16.5, FIGNL2, KIF27, RP11-73B2.6, PDPK1, RP1-302G2.5, NBPF1, H2BC1, OBI1, NBPF5P, AC213203.1, TTC36, TRPC5OS, TDH, GS1-259H13.13, RP11-206L10.8, IFT70B, SLC25A51, ZNF550, AC009120.3, VPS11, RP3-465N24.5,
RPL7P42, RP5-937E21.8, RP11-6B6.3, TRGV1, MBLAC1, MRPS31P5, CD99P1, WASHC2EP, CSPG4P11, CTB-161M19.2, SMURF2P1, RPL23AP53, PFN1P4, ALG1L2, H1-12P, RFX4, OR7E126P, DEFB109D, AC007228.8, RP11-508N22.9, ZNF512, BMS1, BMS1P4, CFAP99, CEP164P1,
NOL10, ZNF710, RP11-27I1.4, MKRN3, RP11-392E22.5, FAM236A, ARMH4, RP11-402G3.3, RP11-574E24.3, HMGB3P20, OR7E47P, AC068279.3, RP11-343C2.9, CXorf51B, RP11-407P15.1, SMIM2, TUBA3C, GNRHR, BRI3BP, RP11-505K9.4, CST13P, TPTE, MRPL35P3, PGAM2, RP3-511B24.5,
RP11-192I24.1, ANKRD20A5P, AC096579.13, CATSPERZ, CSPG4P10, RP11-111F5.5, RP11-475I24.9, ANKRD18CP, BMS1P7, PDXDC2P, ZNF969P, NR2E3, RP4-533D7.3, RP11-141C7.5, RNY4P13, RP11-69A21.2, CT62, PPP1R2B, LRRC77P, STRIP1, RP11-141C7.2, FADD, AC007875.2, TUBA3E, RP11-382B18.5,
ANOS2P, PDZK1P1, CH17-478G19.2, AC093642.5, SCAMP1, CTD-2666L21.1, ADAM7, PPP1R2, BMS1P2, RP11-343C2.7, RPSAP41, RP1-37E16.12, ATE1OSP, AC006116.20, NUPR2, PDPR, LIAT1, R3HDM2, LINC00680, BMS1P3, GPR79P, C16orf82, RP11-322N21.2, POLR1HASP, RP11-453E17.3,
XX-FW81066F1.2, TEX21P, TUBA1B, AC004381.8, ANKRD20A11P, HCG27, RP11-84A14.6, AL450992.6, ZNF154, LA16C-306E5.2, PDXDC1, RP11-1223D19.1, ALX3, AC008132.13, RP11-690I21.3, PLA2G15, PFN1P8, RP11-262H14.11, POLDIP2, CCDC150P1, ERICH6, JRK, SPDYE18, SSUH2, RP11-795F19.5,
RP13-33H18.1, BBOF1, RP11-643G16.4, KIZ, ZFTA, ARHGEF38, AC131097.4, AC010547.9, E2F4, UBE2Q2P1, CHFR, RP11-252A24.2, PFN1P3, GS1-124K5.8, RPS21P4, FDPSP7, RP11-204M4.2, LINC00674, ZNF718, GLUD1P2, PARP4P3, ANTXRL, EXO5, RP5-1065J22.4, RP11-295P9.13,
RP11-1223D19.2, ADAM6, RP11-249L12.1, EMG1, IDSP1, UBE2Q2P11, ZC3H10, ZNF337, RBBP4P2, C20orf204, THTPA, SVIL2P, ESRRAP2, GS1-600G8.4, RP11-611O2.3, RP11-23J9.6, ZDHHC4, TRGV2, RP11-100G15.12, INHCAP, ATG101, FER1L5, GAPDHS, ZNF286B, TPTEP1,
RP11-106M3.2, TRGV3, PSPC1P1, SPEM1, OFD1P6Y, SRP54-AS1, RP3-461F17.3, SPNS1, TSGA10IP, IQCH, AF011889.5, RASA4DP, RP11-369J21.13, RP11-50E11.2, SHQ1, RP11-307F22.2, AC016582.2, RP11-145E5.5, FGF11, NOL12, RP13-726E6.2, TANGO6, PPP1R2P1, CCDC196, KCNJ13,
GLUD1P6, GFOD3P, INCA1, FAM187A, TMEM265, PAGE2B, ZNF596, LRRC7, FAM182B, BDNF, AC010980.2, ABHD16A, RP11-43F13.1, LMLN, ZNF705EP, TBC1D14, BCORP1, PCBP2P1, STXBP4, RP11-6L6.2, DET1, OR2C3, POM121L9P, IFT70A, CSPG4P5
